Organism: Drosophila melanogaster
Source: FlyBase gene groups

S1a serine proteases (S1AP) (190):
alphaTry, betaTry, CG10041, CG10232, CG10405, CG10469, CG10472, CG10477, CG10587, CG10663, CG10764, CG11037, CG11192, CG11313, CG11529, CG11664, CG11668, CG11670, CG11836, CG11841, CG11842, CG11843, CG11911, CG11912, CG12133,
CG12256, CG12951, CG1299, CG1304, CG13430, CG13744, CG14227, CG14642, CG14760, CG14780, CG14892, CG16710, CG16749, CG16998, CG17234, CG17239, CG17404, CG17475, CG17477, CG17571, CG1773, CG18179, CG18180, CG18636, CG18735,
CG18754, CG30002, CG30025, CG30031, CG30082, CG30083, CG30087, CG30088, CG30091, CG30098, CG30187, CG30283, CG30286, CG30287, CG30288, CG30289, CG30371, CG30375, CG30414, CG31219, CG31220, CG31265, CG31269, CG31681, CG31954,
CG32260, CG32269, CG32270, CG32271, CG32277, CG32374, CG32376, CG32523, CG32755, CG32808, CG33159, CG33160, CG33226, CG33458, CG33459, CG33461, CG33462, CG3355, CG34290, CG34409, CG34458, CG3650, CG3700, CG3795, CG3916,
CG4053, CG43110, CG43335, CG43336, CG43742, CG4613, CG4815, CG4914, CG4927, CG5246, CG5255, CG5909, CG6041, CG6048, CG6462, CG6592, CG6865, CG7142, CG7432, CG7542, CG7829, CG8170, CG8172, CG8299, CG8329,
CG8870, CG8952, CG9294, CG9372, CG9631, CG9649, CG9676, CG9733, CG9737, Corin, deltaTry, ea, epsilonTry, Erasp, etaTry, flz, gammaTry, gd, grass, Hayan, iotaTry, Jon25Bi, Jon25Bii, Jon25Biii, Jon44E,
Jon65Ai, Jon65Aii, Jon65Aiii, Jon65Aiv, Jon66Ci, Jon66Cii, Jon74E, Jon99Ci, Jon99Cii, Jon99Ciii, Jon99Fi, Jon99Fii, l(2)k05911, lambdaTry, modSP, MP1, ndl, Np, Phae1, Phae2, psh, Sb, Sems, Send1, Send2,
Ser12, Ser6, Ser7, Ser8, snk, Sp212, Sp7, SPE, spirit, teq, thetaTry, tpr, Try29F, yip7, zetaTry

S1a non-peptidase homologs (S1A-NPH) (68):
aqrs, CG13318, CG13527, CG14088, CG14990, CG15046, CG15873, CG1632, CG17242, CG17572, CG18223, CG18420, CG18477, CG18478, CG18557, CG18563, CG30323, CG3088, CG3117, CG31199, CG31200, CG31205, CG31266, CG31267, CG31326,
CG31780, CG31827, CG32833, CG32834, CG33127, CG33225, CG33460, CG33465, CG34129, CG34130, CG34171, CG34295, CG34436, CG34437, CG3505, CG40160, CG4259, CG42694, CG4271, CG43124, CG43125, CG4477, CG4650, CG4653, CG4793,
CG4998, CG5390, CG6067, CG8586, CG8738, CG9377, CG9672, CG9673, CG9897, CG9997, intr, kappaTry, mas, scaf, SPH93, sphe, sphinx1, sphinx2

Gene group: Peptidase family s1a (S1A)
Identifier: FBgg0001075
Parent terms: subgroup of Peptidase family s1 (S1)
Child terms with annotated genes: S1a serine proteases (S1AP) (190); S1a non-peptidase homologs (S1A-NPH) (68)
